Organism: Homo sapiens
Source: miEAA, miRTarBase mature

microRNAs (60):
hsa-miR-1296-5p, hsa-miR-1303, hsa-miR-142-3p, hsa-miR-1827, hsa-miR-20b-3p, hsa-miR-219b-3p, hsa-miR-221-3p, hsa-miR-25-5p, hsa-miR-302f, hsa-miR-3116, hsa-miR-3137, hsa-miR-3174, hsa-miR-3182, hsa-miR-3613-3p, hsa-miR-3674, hsa-miR-3686, hsa-miR-371a-5p, hsa-miR-371b-5p, hsa-miR-372-5p, hsa-miR-373-5p, hsa-miR-4287, hsa-miR-4423-5p, hsa-miR-4469, hsa-miR-4535, hsa-miR-454-5p,
hsa-miR-4649-3p, hsa-miR-4685-3p, hsa-miR-4695-5p, hsa-miR-4722-5p, hsa-miR-4732-5p, hsa-miR-4750-5p, hsa-miR-4776-5p, hsa-miR-4781-3p, hsa-miR-4786-3p, hsa-miR-483-5p, hsa-miR-548ac, hsa-miR-548as-3p, hsa-miR-548bb-3p, hsa-miR-548d-3p, hsa-miR-548h-3p, hsa-miR-548z, hsa-miR-6073, hsa-miR-616-5p, hsa-miR-6501-5p, hsa-miR-6514-3p, hsa-miR-658, hsa-miR-661, hsa-miR-665, hsa-miR-6808-5p, hsa-miR-6832-5p,
hsa-miR-6840-3p, hsa-miR-6867-3p, hsa-miR-6883-3p, hsa-miR-6893-5p, hsa-miR-6894-3p, hsa-miR-7113-3p, hsa-miR-744-3p, hsa-miR-877-3p, hsa-miR-921, hsa-miR-940

microRNA set: RNF20
